Gene list: 22Q11 Deletion Syndrome
Species: Homo sapiens
Database: Harmonizome dataset DisGeNET Gene-Disease Associations
Link: https://www.disgenet.org/browser/0/1/0/C2936346
Set type: disease
Association: gene-disease associations curated from genetic association studies
Measurement: genetic association by data aggregation from genome-wide association and other genetic association studies

Genes (25):
RREB1, ARSD, HIC2, ATP2A2, CXCR4, COMT, GP1BB, HIRA, FGF8, SLC2A14, ZDHHC8, SNAI1, ARVCF, GABBR1, PRODH, DGCR8, UFD1, SEC24C, CLDN5, HAND2, JMJD1C, CHRD, TXNRD2, TBX1, CRKL
